Organism: Homo sapiens
Source: Harmonizome dataset JASPAR Predicted Transcription Factor Targets
Set type: transcription factor
Association: target gene-transcription factor associations predicted using known transcription factor binding site motifs
Measurement: association by computational motif search

Genes (267):
CD47 MCM7 ARHGAP11A GPRASP1 SHISA5 HLTF MKKS RRP7A ZNF565 LPCAT3 SERPIND1 STEAP1 E2F8 ZIM2 AURKB ZNF260 VAX1 ZSCAN22 CENPU BRPF3 LRRC49 SACM1L GIN1 SLC25A14 SLC1A5
HLCS HSD17B1 MAP3K20 PYGO2 RASSF6 CGNL1 PDE1A FAM76B TMEM215 EARS2 ABHD16A PTGR2 CCND2 COL18A1 FANCC ALX1 KBTBD6 ASNSD1 ARL4C CIAO3 SNRNP70 MOB3A ATAD3A MYOCD SSBP3
RABGAP1L VTA1 ZNF577 PLAA H2AC17 RMDN3 KBTBD2 COPRS TIPIN MYCN TMX1 ZNF367 ARGLU1 RBM44 CDCA7 VPS13A POLA2 TFDP1 PHF11 ATXN7L3 RAD21L1 TMEM165 GPR148 MRPL18 COX7C
KCNMB1 CXCL5 SLC35A3 LBX2 FSAF1 DPYSL3 SORL1 STEAP2 ARHGAP44 GPRASP3 RPS18 FXYD7 DUOXA2 ESX1 TMEM109 ENSA AGPAT3 ELOVL2 RBPJ AJAP1 ZDHHC17 ZPBP2 DRC8 THAP10 IFT38
E2F1 TMEM187 CEP112 DMTF1 RAB12 CFAP144 SLX9 WAPL ABCB10 TRAPPC11 MAN1A2 CCDC85C CDK10 LRRC42 ALOX5 NUBP1 PAQR4 CENPI KLHL36 SLC40A1 CIZ1 DSTYK FGFR1 SLX1B H3C10
USP51 TRIM37 EBF2 CDK1 SPHK1 FAM222A H2BC13 SIAH1 MFAP1 MGST3 MYBPC2 SLC38A12 ATG2A PTCHD1 MBTPS1 RTL4 H3C7 DDX46 LIG4 H2AC16 RPA2 IKZF1 PEG3 CREBZF NDFIP2
GTF2A1 SMC3 NAT9 NEUROG1 KRTAP2-4 GARS1 MAZ CNPY4 NMT1 H2BC12 SFMBT1 H2BC17 C8orf34 GEN1 HCFC1 DIP2B S1PR2 SERINC5 MIGA2 FAM111B ZIC3 POLR1F AP4M1 CHID1 CCNO
SAC3D1 STPG1 H2AC13 CEP57 XRCC1 PRPF40A WBP2 TCP1 H2BC11 DNAJC5G MCM5 H2AC11 FAAH APOLD1 EAF2 LHX5 CYP7B1 PHACTR2 FYTTD1 UHRF2 ZNF74 RBL1 UBE2Q1 E2F2 DPYSL2
YJU2 SPRYD7 PPP2R5A SLC16A6 MANBAL NEUROD1 S1PR1 KBTBD7 ATP6V1H IFT25 C18orf32 FOXM1 PDXK CNTN4 CEP83 TARS3 TESC EXTL3 AGO2 NKAIN2 DIP2C OXGR1 POMC SLX1A GNA11
DAZAP1 NIPAL3 FMN2 STAU1 CHMP1B TUBB2B RBM46 CHEK1 HSF4 FUNDC1 SMC6 CEP15 ANXA2R SRSF1 TOPBP1 CYB5R4 UBFD1 ORC2 TRIM26 GEMIN4 SMG7 PRTN3 RPLP2 STXBP6 CASR
MCM6 ENKUR ATAD5 SOX14 EXO1 SCO2 TLE1 PAICS HNRNPC ETFBKMT CEP68 FBXL16 MTNAP1 PEX10 UHRF1 RBSN TIGAR

Gene list: E2F4
E2F transcription factor 4, p107/p130-binding. The protein encoded by this gene is a member of the E2F family of transcription factors. The E2F family plays a crucial role in the control of cell cycle and action of tumor suppressor proteins and is also a target of the transforming proteins of small DNA tumor viruses. The E2F proteins contain several evolutionally conserved domains found in most members of the family. These domains include a DNA binding domain, a dimerization domain which determines interaction with the differentiation regulated transcription factor proteins (DP), a transactivation domain enriched in acidic amino acids, and a tumor suppressor protein association domain which is embedded within the transactivation domain. This protein binds to all three of the tumor suppressor proteins pRB, p107 and p130, but with higher affinity to the last two. It plays an important role in the suppression of proliferation-associated genes, and its gene mutation and increased expression may be associated with human cancer. [provided by RefSeq, Jul 2008] (NCBI Entrez Gene Database, 1874)
Link: http://www.ncbi.nlm.nih.gov/gene/1874
